# mammary gland epithelium development

Organism: Homo sapiens
Source: miEAA, miRPathDB GO Biological process mature

microRNAs (18):
- hsa-miR-625-3p
- hsa-miR-34a-5p
- hsa-miR-326
- hsa-miR-135a-5p
- hsa-miR-22-3p
- hsa-miR-145-5p
- hsa-miR-138-5p
- hsa-miR-378a-3p
- hsa-miR-125b-5p
- hsa-miR-146a-5p
- hsa-miR-18a-5p
- hsa-miR-422a
- hsa-miR-184
- hsa-miR-21-5p
- hsa-miR-126-3p
- hsa-miR-451a
- hsa-miR-494-3p
- hsa-miR-206
